mRNA stabilization
Saccharomyces cerevisiae S288C, Gene Ontology annotations

Prevention of degradation of mRNA molecules. In the absence of compensating changes in other processes, the slowing of mRNA degradation can result in an overall increase in the population of active mRNA molecules.

Identifier: GO:0048255
Parent terms: is a regulation of mRNA stability; is a RNA stabilization; is a negative regulation of mRNA catabolic process
Child terms with annotated genes: 3'-UTR-mediated mRNA stabilization (3)
Aspect: biological process
Evidence codes: IBA biological aspect of ancestor; IGI genetic interaction; IMP mutant phenotype

Genes annotated directly (5):
- ATP25 (Atp25p): involved in, IMP (has input OLI1) PMID:18216280; IBA
- CBT1 (Cbt1p): involved in, IMP PMID:16118200
- HEK2 (Hek2p): involved in, IGI with MTL1 PMID:20953064; IMP PMID:20953064
- IGO1 (phosphatase regulator): involved in, IGI with IGO2 PMID:20471941
- MGA2 (Mga2p): involved in, IMP PMID:15220333

Further genes annotated to more specific terms (2):
NAB6, RMD9
